# abnormality of the trachea

Organism: Homo sapiens
Source: Harmonizome dataset HPO Gene-Disease Associations
Set type: phenotype
Association: gene-phenotype associations by mapping disease genes to disease phenotypes
Measurement: association by data aggregation

Genes (104):
- ADAMTSL2 (ADAMTS like 2)
- AMER1 (APC membrane recruitment protein 1)
- BAZ1B (bromodomain adjacent to zinc finger domain 1B)
- BMPER (BMP binding endothelial regulator)
- BRCA2 (BRCA2 DNA repair associated)
- BRIP1 (BRCA1 interacting DNA helicase 1)
- CHD7 (chromodomain helicase DNA binding protein 7)
- CLIP2 (CAP-Gly domain containing linker protein 2)
- COL2A1 (collagen type II alpha 1 chain)
- COL7A1 (collagen type VII alpha 1 chain)
- CTC1 (CST telomere replication complex component 1)
- CYBA (cytochrome b-245 alpha chain)
- CYBB (cytochrome b-245 beta chain)
- DDR2 (discoidin domain receptor tyrosine kinase 2)
- DHCR7 (7-dehydrocholesterol reductase)
- DKC1 (dyskerin pseudouridine synthase 1)
- EBP (EBP cholestenol delta-isomerase)
- EHMT1 (euchromatic histone lysine methyltransferase 1)
- ELN (elastin)
- ERCC4 (ERCC excision repair 4, endonuclease catalytic subunit)
- FANCA (FA complementation group A)
- FANCB (FA complementation group B)
- FANCC (FA complementation group C)
- FANCD2 (FA complementation group D2)
- FANCE (FA complementation group E)
- FANCF (FA complementation group F)
- FANCG (FA complementation group G)
- FANCI (FA complementation group I)
- FANCL (FA complementation group L)
- FANCM (FA complementation group M)
- FBN1 (fibrillin 1)
- FBN2 (fibrillin 2)
- FERMT1 (FERM domain containing kindlin 1)
- FGF20 (fibroblast growth factor 20)
- FGFR1 (fibroblast growth factor receptor 1)
- FGFR2 (fibroblast growth factor receptor 2)
- FLNA (filamin A)
- FLNB (filamin B)
- FOXF1 (forkhead box F1)
- FOXI1 (forkhead box I1)
- FRAS1 (Fraser extracellular matrix complex subunit 1)
- FREM2 (FRAS1 related extracellular matrix 2)
- GLI3 (GLI family zinc finger 3)
- GRIP1 (glutamate receptor interacting protein 1)
- GTF2I (general transcription factor IIi)
- GTF2IRD1 (GTF2I repeat domain containing 1)
- HDAC4 (histone deacetylase 4)
- HESX1 (HESX homeobox 1)
- HOXD13 (homeobox D13)
- HRAS (HRas proto-oncogene, GTPase)
- HYLS1 (HYLS1 centriolar and ciliogenesis associated)
- IDS (iduronate 2-sulfatase)
- IDUA (alpha-L-iduronidase)
- ITGA8 (integrin subunit alpha 8)
- KCNJ10 (potassium inwardly rectifying channel subfamily J member 10)
- KIF22 (kinesin family member 22)
- KIF7 (kinesin family member 7)
- LAMA3 (laminin subunit alpha 3)
- LBR (lamin B receptor)
- LIMK1 (LIM domain kinase 1)
- LTBP4 (latent transforming growth factor beta binding protein 4)
- MGP (matrix Gla protein)
- MMP1 (matrix metallopeptidase 1)
- MYCN (MYCN proto-oncogene, bHLH transcription factor)
- NCF1 (neutrophil cytosolic factor 1)
- NCF2 (neutrophil cytosolic factor 2)
- NCF4 (neutrophil cytosolic factor 4)
- NHP2 (NHP2 ribonucleoprotein)
- NOP10 (NOP10 ribonucleoprotein)
- NOTCH3 (notch receptor 3)
- ORC4 (origin recognition complex subunit 4)
- OTX2 (orthodenticle homeobox 2)
- PALB2 (partner and localizer of BRCA2)
- PAX3 (paired box 3)
- PCNT (pericentrin)
- PDGFRB (platelet derived growth factor receptor beta)
- POLR1C (RNA polymerase I and III subunit C)
- POLR1D (RNA polymerase I and III subunit D)
- PROKR2 (prokineticin receptor 2)
- PRRX1 (paired related homeobox 1)
- RAB3GAP2 (RAB3 GTPase activating non-catalytic protein subunit 2)
- RAD51C (RAD51 paralog C)
- RET (ret proto-oncogene)
- RFC2 (replication factor C subunit 2)
- RMRP (RNA component of mitochondrial RNA processing endoribonuclease)
- RTEL1 (regulator of telomere elongation helicase 1)
- SEMA3E (semaphorin 3E)
- SLC26A2 (solute carrier family 26 member 2)
- SLC26A4 (solute carrier family 26 member 4)
- SLX4 (SLX4 structure-specific endonuclease subunit)
- SMAD4 (SMAD family member 4)
- SOX2 (SRY-box transcription factor 2)
- SOX3 (SRY-box transcription factor 3)
- SOX9 (SRY-box transcription factor 9)
- TBL2 (transducin beta like 2)
- TCOF1 (treacle ribosome biogenesis factor 1)
- TERC (telomerase RNA component)
- TERT (telomerase reverse transcriptase)
- TINF2 (TERF1 interacting nuclear factor 2)
- USB1 (U6 snRNA biogenesis phosphodiesterase 1)
- WNT3 (Wnt family member 3)
- WNT7A (Wnt family member 7A)
- WRAP53 (WD repeat containing antisense to TP53)
- ZIC3 (Zic family zinc finger 3)

Link: http://compbio.charite.de/hpoweb/showterm?id=HP:0002778
